# GO0060384 innervation

Organism: Mus musculus
Source: miEAA, miRWalk GO mature

microRNAs (14):
- mmu-miR-758-3p
- mmu-miR-136-5p
- mmu-miR-149-5p
- mmu-miR-340-5p
- mmu-miR-30e-5p
- mmu-miR-425-5p
- mmu-miR-297a-5p
- mmu-miR-24-3p
- mmu-miR-324-3p
- mmu-miR-362-5p
- mmu-miR-181a-5p
- mmu-miR-541-5p
- mmu-miR-17-5p
- mmu-let-7b-5p
